GO term: ERBB signaling pathway
Species: Caenorhabditis elegans
Database: Gene Ontology annotations
Description: The series of molecular signals initiated by binding of a ligand to a member of the ERBB family of receptor tyrosine kinases on the surface of a cell, and ending with the regulation of a downstream cellular process, e.g. transcription.
Identifier: GO:0038127
Synonyms: EGF receptor family signaling pathway; ErbB signaling; ERBB signalling pathway
Parent terms: is a cell surface receptor protein tyrosine kinase signaling pathway
Child terms with annotated genes: epidermal growth factor receptor signaling pathway (8)
Aspect: biological process
Evidence codes: IEA electronic annotation

Genes annotated directly (1):
- let-23 (Receptor tyrosine-protein kinase let-23;receptor protein-tyrosine kinase): involved in, IEA

Further genes annotated to more specific terms (7):
let-60, lin-3, lin-7, ral-1, rgl-1, sem-5, sos-1
